# compound 21b [PMID: 31430136]

Organism: Homo sapiens
Source: Probes & Drugs

Targets (5):
- AOC3 (amine oxidase copper containing 3): cellular pActivity 4.71
- KCNH2 (potassium voltage-gated channel subfamily H member 2): cellular pActivity 4.33
- LOX (lysyl oxidase): inhibitor; covalent; biochemical pActivity 5.48; cellular pActivity 6.72
- LOXL2 (lysyl oxidase like 2): inhibitor; covalent; biochemical pActivity 6.82; cellular pActivity 6.82
- LOXL3 (lysyl oxidase like 3): cellular pActivity 5.9
